Organism: Canis lupus familiaris
Source: Gene Ontology annotations
Aspect: biological process
Evidence codes: IEA electronic annotation

Genes annotated directly (1):
- UCKL1 (uridine-cytidine kinase 1 like 1): involved in, IEA

Further genes annotated to more specific terms (4):
NME6, TK1, UCK1, UCK2

GO term: pyrimidine-containing compound salvage
Any process that generates a pyrimidine-containing compound, a nucleobase, nucleoside, nucleotide or nucleic acid that contains a pyrimidine base, from derivatives of them without de novo synthesis.
Identifier: GO:0008655
Parent terms: is a metabolic compound salvage; is a pyrimidine-containing compound biosynthetic process
Child terms with annotated genes: pyrimidine nucleotide salvage (5)
